Organism: Bos taurus
Source: Gene Ontology annotations
Aspect: biological process
Evidence codes: IBA biological aspect of ancestor; IDA direct assay; IEA electronic annotation; ISS sequence or structural similarity

Genes annotated directly (8):
- SLC26A4 (solute carrier family 26 member 4): involved in, IEA; IBA
- SLC26A5 (solute carrier family 26 member 5): involved in, IEA; IBA
- SLC26A7 (solute carrier family 26 member 7): involved in, IBA; IEA
- SLC26A11 (solute carrier family 26 member 11): involved in, IEA; ISS; IBA
- SLC26A10 (solute carrier family 26 member 10): involved in, IBA
- SLC26A8 (solute carrier family 26 member 8): involved in, ISS; IBA; IEA
- SLC26A3 (solute carrier family 26 member 3): involved in, IEA; IBA
- SLC26A2 (solute carrier family 26 member 2): involved in, IDA PMID:14597181; IEA; IBA; ISS

Genes annotated directly: involved in, IEA (4):
- SLC13A1 (solute carrier family 13 member 1)
- SLC26A1 (solute carrier family 26 member 1)
- SLC26A6 (solute carrier family 26 member 6)
- UCP2 (uncoupling protein 2)

GO term: sulfate transmembrane transport
The directed movement of sulfate across a membrane.
Identifier: GO:1902358
Synonyms: sulphate transport
Parent terms: is a inorganic anion transport; is a transmembrane transport; is a sulfur compound transport
